Plexin, cytoplasmic RasGAP domain
Homo sapiens, Harmonizome dataset InterPro Predicted Protein Domain Annotations

Link: https://www.ebi.ac.uk/interpro/entry/IPR013548
Set type: protein domain
Association: protein-protein domain associations by sequence similarity to domain signatures
Measurement: association by computational motif search

Genes (9):
- PLXNA1 (plexin A1)
- PLXNA2 (plexin A2)
- PLXNA3 (plexin A3)
- PLXNA4 (plexin A4)
- PLXNB1 (plexin B1)
- PLXNB2 (plexin B2)
- PLXNB3 (plexin B3)
- PLXNC1 (plexin C1)
- PLXND1 (plexin D1)
